Organism: Sus scrofa
Source: Gene Ontology annotations
Aspect: cellular component
Evidence codes: IBA biological aspect of ancestor; IDA direct assay; IEA electronic annotation; ISS sequence or structural similarity

Genes annotated directly (9):
- AAK1 (AP2 associated kinase 1): located in, IEA; ISS
- A0A287AA37: is active in, IBA
- DAB2 (DAB adaptor protein 2): is active in, IBA | located in, IEA
- FCHO2 (FCH and mu domain containing endocytic adaptor 2): is active in, IBA | located in, IEA
- FCHO1 (FCH and mu domain containing endocytic adaptor 1): is active in, IBA | located in, IEA
- SNAP91 (synaptosome associated protein 91): is active in, IBA
- INPP5F (inositol polyphosphate-5-phosphatase F): colocalizes with, IEA
- CCDC32 (coiled-coil domain containing 32): part of, IEA
- FCHSD2 (FCH and double SH3 domains 2): colocalizes with, IEA | located in, IEA

Genes annotated directly: located in, IEA (36):
ACKR3, AP1S1, AP1S2, AP1S3, APP, ARRB1, ATAT1, BMP2K, CTTN, DGKD, DNM1, DNM2, DNM3, EPN3, EPS15, FGD4, HIP1R, HSPD1, ITSN1, LDLR, LRP2, MYO6, NUMB, OCRL, PICALM,
PPP1R21, RAB35, REPS1, SGIP1, SH3BP4, SNX9, SPHK1, TF, TFRC, TNK2, VLDLR

Shown not to apply (1):
- MYO6 : located in, IDA PMID:12857860

Further genes annotated to more specific terms (12):
- AP2A1 (adaptor related protein complex 2 subunit alpha 1)
- AP2A2 (adaptor related protein complex 2 subunit alpha 2)
- AP2B1 (adaptor related protein complex 2 subunit beta 1)
- AP2M1 (adaptor related protein complex 2 subunit mu 1)
- AP2S1 (adaptor related protein complex 2 subunit sigma 1)
- CLTA (clathrin light chain A)
- CLTB (clathrin light chain B)
- CLTC (clathrin heavy chain)
- EPS15L1 (epidermal growth factor receptor pathway substrate 15 like 1)
- SLC18A3 (solute carrier family 18 member A3)
- STON2 (stonin 2)
- TBC1D5 (TBC1 domain family member 5)

GO term: clathrin-coated pit
A part of the endomembrane system in the form of an invagination of a membrane upon which a clathrin coat forms, and that can be converted by vesicle budding into a clathrin-coated vesicle. Coated pits form on the plasma membrane, where they are involved in receptor-mediated selective transport of many proteins and other macromolecules across the cell membrane, in the trans-Golgi network, and on some endosomes.
Identifier: GO:0005905
Synonyms: coated pit
Parent terms: is a membrane; part of endomembrane system
Child terms with annotated genes: clathrin coat of coated pit (14)
